Organism: Homo sapiens
Source: ENCORI (starBase), predicted sites supported by Argonaute CLIP-seq

Targets (1731):
ABHD2, HMGCS1, MLLT11, RRN3, DOCK5, GBP1, GDF6, ELOVL4, CLCN5, NAT14, LDLR, INTS6L, RASGRP1, PIGN, SIX4, USP21, SUV39H2, MOCS3, ZNF200, ZSWIM6, PGRMC1, WNT2B, CTDSPL2, ZNF341, EIF2S3,
ARID3B, PSME3, MARCHF7, PNPLA3, AIMP1, SLC20A1, ERP29, OCRL, PUDP, SMAP2, COPB1, MAP4K4, SLC31A2, ZNF343, TNFSF9, MTDH, ZNF710, CXCL8, LIPH, RPH3A, HIPK2, ZNF155, ZCCHC3, ZNF655, UTRN,
UGCG, COL1A2, FAM217B, SETD7, FOXP2, PIGA, CD200R1, BRCC3, ATP7B, RFX6, GMPPA, JUNB, GFPT1, ATP2B3, GEMIN7, STX3, POM121C, ARID3A, MED28, COX10, XPNPEP1, RPUSD2, YAF2, C3orf52, MTFR1,
PXMP4, BEGAIN, COL3A1, WAPL, MSI2, VOPP1, DORIP1, PLCB2, ARK2C, PIGX, NAA30, CCDC25, CRK, DPH3, SESN2, ZKSCAN8, RALY, SCYL3, FNDC3B, TCEAL8, GLO1, TSPAN3, SIK1, IQCB1, MRTFB,
IRF4, COQ7, SLC37A4, ADD2, METTL9, ZCCHC24, DNMBP, MIER3, TNKS, ELF4, CLUH, SMARCAD1, ARIH1, STING1, STK24, COLGALT1, CALCOCO2, SMIM8, LRRC17, PGM3, SECISBP2L, GPN1, FIGN, SLX1B, CD276,
ETNK1, HOOK1, PFKFB2, PRSS22, RASSF8, AC132217.2, CALD1, DTX2, PGM2L1, MIDN, SOX13, CEP57, PMP22, PAQR3, BBX, ENSA, MYCL, UBR3, MCFD2, PRR22, CASP3, SLC37A3, ZNF264, SEC14L5, LMNB1,
PDE2A, CLDN1, ERGIC1, NPHP3, SLC2A3, AGO3, ROCK1, AC068547.1, DPAGT1, BRMS1L, TLR4, MTMR2, ZC3H6, MARS2, INPP5A, SAMTOR, TMEM255A, CRY2, SNX10, PIEZO2, SLC41A2, OSMR, SUDS3, CNTRL, PARD6B,
HIF1AN, CPEB2, PHLDB2, ATXN1L, FHIP2A, YEATS2, MDM4, XKR8, PRPF39, SFXN2, ZNF823, SZRD1, REEP4, ZFP36L1, COL6A3, PSENEN, CALM1, PRRX1, HNRNPF, OTUD3, ARHGEF7, SRRT, ARHGAP12, C19orf53, MYO19,
C19orf47, UBE2R2, MYH10, UBFD1, GRK3, FAM219B, ACVR1B, ZFHX4, ZNF10, ACVR2A, AEN, TMEM167A, TWSG1, SCML1, SPINDOC, GOLGA8A, APH1A, KCNC1, AC113554.1, AURKA, PIGU, L2HGDH, YIPF3, HMGA2, SPCS3,
C11orf86, REL, AC013489.1, CHAC2, DUSP4, PLD3, SLC30A7, ADAM11, TRIM32, PRKAR2A, RNF122, EYA3, MIER2, STARD13, POLR2D, ZNF280B, NR1D2, NAP1L1, PCNP, CCT2, WDFY3, CNOT4, ISL1, TRIB2, PCNA,
HAS2, NSD1, POLL, ZDHHC9, PTCHD1, STAU1, GMNN, GNPTAB, LIMD1, HOXA1, PGAP2, TLCD3A, NR6A1, CBFB, KLHDC3, TMX3, PHTF2, VPS13B, PRDM1, RANBP2, PCGF3, VAV3, IGDCC4, DAZAP2, UST,
SARAF, DYRK1A, CDC23, ABCC10, TMCO6, STAT2, OPA3, LGR4, PSME4, CCNF, ZNF618, CDC25A, IFITM10, CMTM6, WDR48, SLC12A9, MIEF1, CTSA, NKAPD1, SPRING1, SERINC1, LIN28B, PITPNM3, TGM2, DNAJB9,
MAPKAP1, WDR41, LCOR, ZNF318, SALL4, POFUT4, FADS2, RDH10, GLYR1, TSC22D3, CYP2U1, UFM1, TEX261, MOB4, DUSP7, EHBP1, PDE7A, SNX27, ADAMTS19, TMEM121B, PRR13, WBP2, ERGIC2, C8orf58, API5,
COL4A6, STK26, MAP3K1, HABP4, RAC1, DPY19L4, SCN3B, EDN1, BUD23, RIF1, TOM1L2, NRP2, TNFAIP3, TRIM33, RMI2, ZFP37, NIPA1, GALNT1, ARL5B, CAP2, ZNF462, SH3TC1, ACVR1C, EPHA4, HYOU1,
TMEM135, GRHL2, SOAT1, EPN2, CDCA7L, LRRC1, PVR, AMD1, ABCC2, DZIP1, BCCIP, SCNN1A, GNL3L, CREM, NXPH1, PHC3, NCAM2, ADARB1, ZNF276, RAMAC, ZNF862, SLC27A3, MARS1, SNX25, AGO1,
GPR63, KGD4, SLC66A1, HMGXB4, RPS6KB1, MED13L, BTN2A1, BIN3, PGAP3, TBC1D9B, WDR47, ZNF17, ZNF24, PALD1, ABRAXAS2, POU2F1, PAFAH2, VPS25, PRDM2, TLNRD1, FAS, GTPBP2, KIF21B, SYNJ1, MED10,
SLC16A14, DOCK1, DST, FAM234B, ANO7, RIPK2, KLHL24, ZNF740, OTULIN, XPOT, HNRNPC, SCML2, ANKRD11, FGD6, AREL1, PCDH20, ATP2B4, CTNND2, GPATCH8, CHUK, VPS33A, CLOCK, MGAT4A, LRRFIP1, AL160269.1,
SIMC1, TDP1, RPIA, SSH1, MLXIP, CD59, STYX, PPP3R1, DUSP16, CBR4, SOWAHC, SPON2, LINGO1, UBXN8, TRIM13, QARS1, ZNF566, EGLN2, LHFPL2, EIF1AD, TMPPE, SBNO1, CS, ADRB2, RANBP17,
HELLS, LRRC3, THBS1, ZBTB37, MOSMO, ZNRF3, MTMR14, CAPN15, IGF2BP2, AC244197.3, MARK3, MMACHC, EIF1AX, CPEB4, PIAS4, TMEM41B, RAB39A, POGZ, HS2ST1, CBARP, COL1A1, KIAA0319L, GOLGA4, DUSP3, LRRC10,
TLN1, WBP1, STRBP, AIDA, NEK9, LEPROTL1, CISH, INTS2, SPRYD7, VASH2, SMIM13, OSBP2, NME4, DNAJC1, SLC4A7, LTAP1, CD44, MYCN, CEMIP2, ASAP2, KCTD2, HECTD4, GHR, ONECUT3, SIRAL2,
CARM1, ANKRD49, ARID1B, TCF4, ADIPOR2, PDP2, TNRC6A, ANP32E, AC048338.2, HOXD1, AXIN2, CNTNAP1, USP44, GPAT4, DPH1, RNF7, DLC1, ITPR3, SAE1, PAPSS2, GGA3, SLC7A6, KIFC2, ARPIN-AP3S2, PTCH1,
MSANTD4, TXLNG, RPL23A, MFSD12, CEP85L, ENDOD1, A1CF, PDGFB, ITGB8, MRPS34, B4GALT4, NEK7, RBFOX2, ARHGAP19, SLC30A1, ARHGEF39, SLC60A2, CARNMT1, SKIL, ELAVL3, RBSN, ADRB3, SFSWAP, FNDC3A, USP12,
SMCR8, FASTK, FLNA, POLR3D, ACAP3, MBTPS2, PPAT, GRAMD1B, ERRFI1, KAT6A, SMARCC1, UBE2D3, MEST, PXDN, CEP290, ZNF275, NHLRC2, PHACTR4, LAMA1, AGL, DUS4L-BCAP29, USP47, DAB1, DIAPH2, PARP9,
FNTB, EFNB3, MAPK6, NDFIP2, VAPA, SMAD6, ADGRG1, TRIM9, PGS1, CDIN1, INO80B-WBP1, CSRNP3, TBKBP1, PM20D2, SOCS7, IGF2, SHISA5, TTLL4, SMYD4, PACRGL, RAPGEF5, BRWD1, ANKRD13C, ARL5A, LYN,
E2F6, PUS7L, NSD3, RASSF3, CDC42SE1, ATXN7L3B, ATP5MJ, UBTD2, MARCKS, AGO4, NCOA3, TGFBR1, KCNK6, TAF9B, SESN3, IQCJ-SCHIP1, SUPT5H, CRTAP, HELZ, ZNF585A, TRAPPC1, CD46, SLC35A2, TK2, ANKS1A,
TSC1, MOGS, PHLPP2, ATP6V1B2, RNF38, RNFT1, AL592490.1, MEX3A, ZNF620, STK40, IL6R, TPM2, TRUB1, CLCN7, PHF8, CCNJ, RNF13, BSDC1, CGN, ST7, DLST, ASH1L, ICMT, RPL35A, PRKD3,
STX16-NPEPL1, SPRYD4, CTSL, RICTOR, ACER3, DDN, DARS2, PABPC3, CCNE2, ABHD18, GDA, PLA2G3, GOPC, CYP2R1, LIMD2, ARPP19, FXYD5, BTG2, TRIM41, IQGAP3, GALNT2, TTLL11, ZNF623, S100PBP, MPDZ,
SMUG1, COL4A1, CREB3L2, IPO4, CBX2, CLPX, PLEKHG6, ZFYVE16, TRANK1, RAB11FIP4, ZBTB39, SUCO, GATM, NCSTN, C1orf21, KPNA5, SEMA4C, C6orf141, LRRC59, ARHGAP18, NUMBL, EMB, TRAM2, SNX30, MBD6,
PLPP6, ASIC1, NQO1, CDC6, TULP4, MYORG, HYCC1, SOWAHA, EEF2K, SMG1, JCAD, CHD7, TNFRSF1B, GPAT3, UBE2O, SLC25A32, RFC1, MAP4K3, SP1, PRKAB2, RNF217, STARD3NL, ASCC3, TOB2, SORT1,
LYVE1, ZC3HAV1, RBMS2, ANKRD52, PEX11B, TP53I11, NLK, KIF2A, ATL2, VEZT, TST, HOMER2, ETV3, ZBTB16, TMEM143, SFMBT1, MOAP1, HOXB7, PEG10, CIAO1, ITGA1, SMIM3, IDS, LBH, RTCA,
SLC6A15, PAK1, AC022400.5, OLR1, IGF2BP1, DUSP2, C6orf120, KLF9, CDV3, GALC, RUNX1T1, WIPF2, CTNS, SLC45A4, ZNF254, PRRC2C, KMT2D, PGAP6, E2F5, SEC24C, MYCBP2, SUOX, THEM4, GLUL, PDE12,
TMA16, SPIN1, SYT1, MAP3K3, UFL1, SUCLG2, EIF4G2, NID2, TUSC2, SMARCD1, AMOT, PLEKHA3, FGR, MED6, LPGAT1, NDST2, RAB40B, ARFGEF2, CHD4, SUB1, HOXA10, RBMS1, TTC17, AP1S1, PKN3,
MAN2A2, RAB3IP, MACIR, MTHFD2, GOLT1B, EXOC5, IGF2BP3, ZSCAN9, VAV2, DUSP1, ABCC5, DNTTIP2, KBTBD6, MAPK8IP1, CLP1, LONRF2, ZNF792, SCAMP5, MAP1B, ZNF28, PPARGC1B, ARHGAP28, MIER1, ATP6V1D, MED8,
SCHIP1, KATNAL1, REPIN1, EDA, MLLT10, DMD, FOXRED1, G3BP1, WNT9A, MTX3, FKBP10, GRB10, RAB3GAP2, FAM219A, SYT7, DENND11, PALLD, ATPAF1, CHD3, PDE4B, SLC7A11, GDAP2, NEMP1, ACTA1, WDR37,
RBM12B, UBXN2B, SNX5, DNAAF9, LNPK, MAPK11, LSM11, LOXL3, LRIG3, CDC42EP3, UNC13C, ARCN1, SACK1G, STIMATE, PATL1, TUBB4A, ATG9A, RNF170, ZNF652, TP53INP2, EFCAB14, MKLN1, SLC31A1, ZNF689, AIFM1,
PDCD11, ZNF518A, HEG1, GANAB, CHST3, BCL2L2, CDKN1A, SLC38A1, WDR73, ZNF507, ALDOC, APPBP2, RAB22A, SCN8A, FAM43A, PRTG, E2F2, TBX5, SRXN1, ABL2, RGMA, HCFC2, ERC1, NEDD4, TP53,
NCOR1, CHURC1, NRAS, RFFL, BRCA2, GALNT10, TMPO, NAA15, LARP4B, LBR, PBRM1, CACUL1, PAPPA, FOXN3, ATG10, DRAM1, VSIG10, CSNK2A1, MTTP, KCMF1, TOMM20, AASDHPPT, SPATA2, DNAJB11, NAA40,
DUSP6, VPS37B, MINK1, KPNA4, ARHGAP20, NRTN, ACAD9, KPNA1, ABCA2, VPS26A, C1orf159, STAT3, RRAGD, ADM, FOS, FZD4, DCBLD2, STX17, VAMP3, BRF2, SEC11A, PDLIM5, AHCTF1, BACE2, TRIM71,
FAM3C, EIF3J, PPP1R16B, CPA4, MTMR4, PHYHIP, ACP3, HOXA9, YY1, PLEKHG4, SRSF5, FZD3, AC068946.2, DHTKD1, MEIS2, DOK3, HIC1, USP38, SLF2, FIGNL2, ZNF257, TOP2A, BACH1, H2AC15, PURG,
TOLLIP, USP9X, ZBTB10, AMMECR1L, POLQ, CANT1, PI4K2B, CNOT6, GRIN3A, ATF7IP, TRAPPC10, MRPS6, PDZD8, YAP1, ADGRL4, H2AZ2, REEP3, COL24A1, PCYOX1L, SYNPO2L, SLC35D4, STARD4, SRD5A3, ITGB3, ATXN7L3,
TIMM17B, ZCCHC9, ADAMTS4, TFRC, OGG1, NLN, ANKFY1, MIOS, LNX1, TENT2, ATP2B1, HMGA1, SLC25A24, UTY, IGSF3, ST3GAL4, FUT8, RPP14, RPS6KA2, SEPTIN8, STOX2, CD164, CCSAP, CFL2, MTUS1,
CHTOP, RPRD1A, RBPMS, KREMEN1, DNMT3A, BCAM, CALU, CLIC4, BRD4, NPEPL1, PPP1R15B, RUFY2, KCTD15, SPTBN1, AC068580.4, FRAT2, FOXP1, TARBP2, CCDC71L, BRD3, PBX1, EOGT, LRRC23, SLC48A1, LTBP2,
TMED10, VGLL3, MEAK7, PDSS1, ZNF451, KCNJ11, TBC1D12, SLC2A12, DNAJB1, LRRC41, CCL22, PSKH1, MPPED1, RTL10, SLC10A7, B4GAT1, SRD5A1, NUP160, RB1, PRKAA2, TSPAN18, TTYH3, PPIL4, IPO9, NUP98,
MIDEAS, RSKR, METTL16, SUGT1, SYNCRIP, DCPH1, CBL, BZW2, PKN2, SOCS1, SLCO5A1, HDLBP, AC012184.2, CPEB3, LAMC1, SPPL2B, SETX, BEND4, PCYOX1, MED24, GYG2, IRAK2, CPOX, LSM6, BMPR1A,
PSD3, PTBP2, RDX, XIAP, YWHAE, DIP2A, NCLN, ACER2, NME6, NT5DC3, SFT2D3, SLC22A23, DIABLO, PPIL2, ARL4D, YTHDF3, E2F7, UTP25, FBXL12, LARP1, GPR157, FKTN, HAND1, PHACTR2, UBE4B,
HOXB13, LETM1, FEN1, DAPK1, RBM38, MARCKSL1, FBXO22, SLC52A3, SNX1, DCUN1D2, TMC7, HOMEZ, ONECUT2, ATP6V1C1, DEF8, SLC12A5, GNG5, P4HA2, KDM3A, SLC41A1, APC2, ASPNAT, SLC5A6, PCNX1, MZT2B,
LASP1, GJC1, DDX19B, ZNF354B, TBC1D13, GIPC1, CTSB, ARHGAP8, IDH2, MBD2, POLR3A, DYRK2, TMED4, COL4A2, MDFI, USP24, ZBTB34, IFT80, RND3, UQCC2, CECR2, PLEKHA8, PTPRU, ACVR2B, ARRDC4,
LATS2, NOL4L, CD80, STEAP2, SPRED2, PFKFB4, DNAJB14, KCTD21, GPR137B, ZNF609, TRIB1, BTF3L4, GDAP1, TGFBR3, ELK4, TOR1AIP2, ANGPTL2, AURKB, ALDH1L2, MNT, OSBPL9, MFAP3L, CRAMP1, CACFD1, MMD,
RTKN, SDE2, FADS3, FOXO1, ABT1, PSMB2, UNC5A, TADA2B, SREK1, TMOD2, B3GNT5, FNIP2, STEAP3, SUSD6, DDX3X, CDH1, CBX5, PFKFB3, PKD1, PDHB, FGFR1, BCL9L, BPNT2, FERRY3, WIPI1,
MACF1, SRGN, TRAF6, SRL, SCD, NAA20, YOD1, CCSER1, EIF4EBP1, WASL, RGS16, ISLR, RALB, SPATA13, TAOK1, IFI44L, ARID1A, XK, PLXNA1, ANKRD46, SLMAP, MAN2A1, PLXND1, MGAT4C, SURF4,
GSE1, WDR6, MXD1, SNRNP200, JOSD1, RIOK3, ADRB1, NHLRC3, ATP5MC2, ITGA2, TSC22D2, ZNF516, C3orf38, CNIH1, ATOSB, CSNK1G1, FAM135A, ZNF644, OXA1L, SUV39H1, DET1, ATP2A2, TECPR2, FRS2, TOPBP1,
RBM19, FBXW2, TFAP2A, ADCY9, RRP1B, AP3M1, KLHL36, SRP68, DNAJA2, ISCA2, LRFN4, HOXC11, MGLL, LIPT2, AAK1, NR4A1, SNAP23, PARD6G, RUFY3, PMAIP1, TIA1, SMOC1, AHCYL2, ZNF526, XYLT2,
GOLGA5, ENTPD7, ZBTB24, PNKD, HSPB7, LDB3, LIMK2, PURB, PBX3, ST13, PARP14, CCR7, DMTF1, BPTF, UBE2G2, CERS2, SULF2, WIPI2, ZFP36, RORC, EFHD2, DIP2B, SLC11A2, ACE, MIB1,
MAPK1, RNF213, CNOT11, MED1, IFNLR1, GIT2, CCND1, MEF2D, SLX1A, BCAP29, RNF20, CLCN6, DOCK10, FBXO32, AC012213.5, MATR3, UBE2B, IRGQ, SMC1A, COG5, NPTX1, PPP1R2, KIAA0930, TTL, ZFYVE26,
RELL1, AL121758.1, RAB40C, MMP1, IKZF2, TM7SF2, THEM6, FBXO45, XKR7, SNX11, SLC35D2, CDC50A, PDLIM4, GRPEL2, ZFHX2, MANEAL, PRPF38B, KRAS, AC048338.1, ANO6, CDC25B, C19orf12, KLHL2, STK4, NEO1,
COL4A5, TMEM138, EIF4EBP2, AC104581.2, OVCA2, MBOAT2, ADAMTS5, SESTD1, COL5A2, ZMYM2, TMTC3, ZSWIM4, ARHGEF12, DDI2, AFF4, RCC2, HTD2, VCF1, INO80, RAP2C, ZBTB5, IP6K2, EEA1, CCL7, GLS,
PDCD4, PTCHD4, RNF139, TMED5, DOT1L, AC004805.1, DKK3, PTGS2, PORCN, POLD3, SAMD12, POLE, MSN, EHF, CENPK, CDK8, KIFBP, PPP4C, SELENOT, CDK16, PNP, EGLN3, RAB25, ATOSA, IMPACT,
TAF5L, PRR5-ARHGAP8, KLHL9, PTAR1, BLOC1S1, ESPL1, TET3, SPTSSB, MEX3D, PNN, IFT54, IGF1R, HOXC10, PDLIM7, TGFBR2, PRKCE, ANKRA2, PLSCR3, SLC35F5, FNIP1, TMEM65, ECHDC1, RPS6KB2, ZNF473, ATF3,
TMEM256-PLSCR3, CTPS2, OSBPL3, BTBD3, PRLR, SPOPL, RHPN2, GNB4, NUP155, SMAP1, ULK2, TMPRSS2, SLC1A4, PRR14L, SYNJ2BP, PTPRD, PRMT2IP, CDC34, RABEP1, CEP55, C2orf68, ZNF587, CHRAC1, LAMP2, MGME1,
ATP8A2, RIMOC1, SOCS4, ABHD17C, CMAS, GPX8, EIF5B, TRIM37, CABLES2, CHIC1, NRCAM, KDM5B, HOXB4, TET2, IMPDH1, PIK3IP1, ZBTB26, ILRUN, CEP120, CELF1, FUT9, ERH, ADM2, ZNF91, MMGT1,
ZSCAN25, AL031708.1, AC018523.2, SMARCA1, FGF5, ZNF512B, SLC35B4, TRIM5, AL136295.4, NECTIN3, ERCC6, PLXNC1, IRS2, PLEKHH1, CDK6, RFWD3, PPTC7, MPST, JAM3, HIP1, BZW1, LEPROT, SH3BGRL2, NECTIN2, ESRP2,
PRNP, RALGAPB, AP3S2, H6PD, RPUSD3, SLAMF6, SLC25A40, ATP13A3, CUX1, NMNAT2, SLC16A9, OXCT1, KCTD10, SNX16, RNF114, PAG1, BRWD3, MATCAP1, ZNF697, PMF1, SENP5, CEBPD, MTCH1, COIL, ZNF641,
CCNJL, SASS6, GAS7, GYS1, BLOC1S4, OTUD4, TRABD, PCTP, AC069544.1, MFSD8, AC004080.3, DIMT1, ADA, LTN1, ATP6V1G1, PLA2G15, CNOT2, KCNC4, INSR, KIF1B, SLK, ERO1A, MAPRE1, RNF44, ABHD14B,
CCND2, C18orf21, UHRF1, CLDN12, MSH6, TADA1, SARM1, TPP1, CDCA8, COL15A1, INO80D, DDX19A, REV3L, PARM1, WASHC4, SLC6A1, GGA2, TNRC6B, ADAM15, HAND2, ZDHHC16, FLRT2, PLAGL2, LYPD3, PDIA3,
LRIG2, NAPEPLD, CREBRF, NRARP, RPL22L1, MON2, PPP2R5C, GAN, TRIM65, PDPR, GPR107, SSX2IP, HIC2, PARS2, AKT2, TK1, GOLGA7, SLC16A4, APBB3, ARPP21, RAD9A, CSNK1E, KHNYN, ITGAV, GFOD1,
TAF5, TMEM230, RETREG3, ADAMTS1, RTTN, STX6, UGGT1, GPR137, PAK6, SREBF2, SLC25A4, CHM, NEDD4L, CTPS1, ST3GAL1, IGDCC3, GREB1L, CLINT1, SELENON, EDEM3, PCBP4, SENP2, ATG16L1, CCNY, DENND5B,
ENTREP3, NTN4, SLC60A1, RNMT, USO1, ZCCHC10, FAM222B, CD74, POM121, NUP58, BLOC1S6, NCOA4, CERCAM, GXYLT1, ZNF197, KLK6, RRM2, NKIRAS2, TMEM41A, ACP1, TNFSF10, CLASP1, HOMER1, ACTB, GPX7,
PPP2R2A, TXLNA, SLC38A9, DDOST, SMIM12, AC004687.2, LRRC8B, MAP3K4, RPS6KA3, NT5C3B, PKIA, SUPT4H1, HMMR, ATP6V1F, PPP3CA, MMS22L, SERPINB9, PLEKHO1, SALL1, SEC14L1, RAB8B, NAB1, SREK1IP1, GLB1, MTF2,
XRN1, RHOBTB3, INPP5B, VCL, MRPS25, SLC30A6, SLC30A4, ZNF70, LRRC20, TP53INP1, CYTH3, DUSP9, DCAF15, ASAP1, SORBS1, FARP1, MGA, LIFR, ZNF543, AKNA, THRA, DDHD1, ITPRID2, CPSF1, ZNF202,
TAB2, DICER1, TGOLN2, POU2AF1, NFAT5, FUS

microRNA: hsa-miR-98-5p
